gland development
Caenorhabditis elegans, Gene Ontology annotations

The process whose specific outcome is the progression of a gland over time, from its formation to the mature structure. A gland is an organ specialised for secretion.

Identifier: GO:0048732
Parent terms: is a animal organ development
Aspect: biological process
Evidence codes: IEA electronic annotation

Genes annotated directly (1):
- clec-78 (C-type LECtin): involved in, IEA
